positive regulation of cytoplasmic mRNA processing body assembly (GO:0010606)
Homo sapiens, miEAA, GO Annotations indirect mature

microRNAs (153):
hsa-miR-4725-3p, hsa-miR-25-3p, hsa-miR-23c, hsa-miR-4717-3p, hsa-miR-5585-3p, hsa-miR-155-5p, hsa-miR-6127, hsa-miR-6508-5p, hsa-miR-106b-5p, hsa-miR-1-3p, hsa-miR-3942-3p, hsa-let-7b-5p, hsa-miR-17-5p, hsa-miR-146a-5p, hsa-miR-6883-5p, hsa-miR-6837-3p, hsa-miR-6758-5p, hsa-miR-8067, hsa-miR-935, hsa-miR-23b-3p, hsa-miR-4325, hsa-miR-5585-5p, hsa-miR-6783-5p, hsa-miR-363-3p, hsa-miR-361-5p,
hsa-miR-4271, hsa-miR-519c-3p, hsa-miR-5011-5p, hsa-miR-3606-3p, hsa-miR-193b-3p, hsa-miR-4687-5p, hsa-miR-513c-3p, hsa-miR-421, hsa-miR-545-5p, hsa-miR-6797-3p, hsa-miR-1321, hsa-miR-128-3p, hsa-miR-6760-5p, hsa-miR-8485, hsa-miR-1238-3p, hsa-miR-1277-5p, hsa-miR-9500, hsa-miR-4796-3p, hsa-miR-93-3p, hsa-miR-769-5p, hsa-miR-4729, hsa-miR-744-5p, hsa-miR-4725-5p, hsa-miR-6130, hsa-miR-630,
hsa-miR-483-3p, hsa-miR-10b-5p, hsa-miR-149-3p, hsa-miR-92a-3p, hsa-miR-8085, hsa-miR-516b-5p, hsa-miR-519a-3p, hsa-miR-371a-5p, hsa-miR-9-5p, hsa-miR-561-3p, hsa-miR-513a-3p, hsa-miR-6856-5p, hsa-miR-367-3p, hsa-miR-92b-3p, hsa-miR-6076, hsa-miR-221-3p, hsa-miR-301b-3p, hsa-miR-4728-5p, hsa-miR-7703, hsa-miR-2392, hsa-miR-205-3p, hsa-miR-155-3p, hsa-miR-5681a, hsa-miR-20b-5p, hsa-miR-3609,
hsa-miR-621, hsa-miR-29c-3p, hsa-miR-4306, hsa-miR-32-5p, hsa-miR-6133, hsa-miR-548au-3p, hsa-miR-6715b-3p, hsa-miR-1244, hsa-miR-6715a-3p, hsa-miR-1264, hsa-miR-10a-5p, hsa-miR-4644, hsa-miR-423-3p, hsa-miR-526b-3p, hsa-miR-670-3p, hsa-miR-4510, hsa-miR-93-5p, hsa-miR-106a-5p, hsa-miR-19a-3p, hsa-miR-96-5p, hsa-miR-4314, hsa-miR-3613-3p, hsa-miR-646, hsa-miR-2054, hsa-miR-548ah-5p,
hsa-miR-4739, hsa-miR-4683, hsa-miR-4778-5p, hsa-miR-615-3p, hsa-miR-190a-3p, hsa-miR-130b-3p, hsa-miR-5003-3p, hsa-miR-6797-5p, hsa-miR-519b-3p, hsa-miR-410-3p, hsa-miR-889-3p, hsa-miR-20a-5p, hsa-miR-23a-3p, hsa-miR-3667-5p, hsa-miR-4290, hsa-miR-4782-5p, hsa-miR-6129, hsa-miR-3146, hsa-miR-651-3p, hsa-miR-15a-3p, hsa-miR-185-5p, hsa-miR-183-5p, hsa-miR-1252-5p, hsa-miR-4716-3p, hsa-miR-4477b,
hsa-miR-5706, hsa-miR-186-5p, hsa-miR-1249-5p, hsa-miR-3185, hsa-miR-6785-5p, hsa-miR-6776-5p, hsa-miR-1-5p, hsa-miR-6861-5p, hsa-miR-19b-3p, hsa-miR-3187-3p, hsa-miR-620, hsa-miR-766-3p, hsa-miR-1299, hsa-miR-6794-3p, hsa-miR-373-3p, hsa-miR-4529-5p, hsa-miR-454-3p, hsa-miR-1279, hsa-miR-1270, hsa-miR-4720-3p, hsa-miR-218-5p, hsa-miR-6780b-5p, hsa-miR-519d-3p, hsa-miR-6731-5p, hsa-miR-4756-5p,
hsa-miR-541-5p, hsa-miR-4668-5p, hsa-miR-130a-5p
